Influenza A virus (A/Memphis/2/1978(H3N2)): curated Gene Ontology annotations
Source: UniProt-GOA
Evidence codes: ISS sequence or structural similarity

host cell cytoplasm (cellular component, GO:0030430)
- PA (Protein PA-X): located in, ISS

host cell nucleus (cellular component, GO:0042025)
- PA: located in, ISS
